Organism: Mus musculus
Source: miEAA, GO Annotations indirect mature

microRNAs (4):
mmu-miR-1901, mmu-miR-3089-5p, mmu-miR-5106, mmu-miR-742-3p

microRNA set: D-ribose catabolic process (GO:0019303)
